# monovalent inorganic cation transport

Organism: Mus musculus
Source: miEAA, miRPathDB GO Biological process mature

microRNAs (8):
mmu-miR-3097-5p mmu-miR-488-3p mmu-miR-1983 mmu-miR-669g mmu-miR-1b-3p mmu-miR-412-3p mmu-miR-471-3p mmu-miR-33-5p
